# Neurodevelopmental Disorder with Microcephaly, Cerebral Atrophy, and Visual Impairment

Organism: Rattus norvegicus
Source: Rat Genome Database disease ontology annotations
Evidence codes: ISO sequence orthology

An autosomal recessive disorder characterized by global developmental delay, impaired intellectual development, facial dysmorphism, and microcephaly. Caused by compound heterozygous mutation in the DOHH gene on chromosome 19p13.

Genes annotated directly (1):
- Dohh (deoxyhypusine hydroxylase): ISO from OMIM; ISO from ClinVar PMID:25741868

Identifier: DOID:9004467
Synonyms: DOHH-related condition; DOHH-related neurodevelopmental disorder; NEDMVIC
Parent terms: is a microcephaly; is a Vision Disorders; is a Facies; is a Neurodevelopmental Disorders; is a primary cerebellar degeneration
